GO term: cytoskeletal regulatory protein binding
Species: Aspergillus nidulans FGSC A4
Database: Gene Ontology annotations
Description: Binding to a protein involved in modulating the reorganization of the cytoskeleton.
Identifier: GO:0005519
Parent terms: is a cytoskeletal protein binding
Aspect: molecular function
Evidence codes: IEA electronic annotation

Genes annotated directly (1):
- ANIA_01324 (formin-mediated actin nucleation enhancer): enables, IEA
